Organism: Homo sapiens
Source: Enrichr library BioPlex 2017
Set type: proteins that physically interact with the named protein or belong to its complex
Resource: http://bioplex.hms.harvard.edu/

Genes (18):
ZNRD2, DSCC1, SPRTN, JMJD6, PIP4K2A, PCDH20, FGF9, FGB, SPANXA1, SNRNP27, C1QTNF2, PSMC3, PRPS1, PHF19, PSME3, CDK16, EAF1, STAC3

Gene list: GTF2F1
